Set: PMC9888681-ppat.1011103.s006.xlsx-DEGs Up ShRNF5 Vs Control-Unnamed 7
Species: Homo sapiens
Database: Enrichr library Rummagene signatures
Study: PMC9888681
Set type: gene sets mined from supplementary tables of open-access papers
Resource: https://rummagene.com/

Labelled up (230):
RNF19B, DEFB1, IRX2, SCRN1, LGALS7, LILRB2, LILRB1, PGGHG, ARHGEF25, TPPP3, BRD4, RASA4B, NPL, RASGRP3, SLC6A8, DENND2B, SIRT7, ITSN1, AKAP11, SYNGAP1, ZEB2, LOXL1, SLC16A5, GABARAPL1, PDGFRA,
ECE1, LYNX1-SLURP2, NEIL2, TNFAIP2, TRA2B, LY6E, LILRB5, SPRR4, DZIP3, DEF6, FBLN1, CSRNP1, CORO1B, CADM3, LGALS7B, PLCE1, LILRA2, GABRE, IL10RA, SNX30, EPHB1, TRIB2, TEKT2, HK3, CASP8,
MYB, SLC15A4, COLGALT1, FA2H, PPP2R2B, IL6R, NNMT, GUCY1A1, HCK, LAMC2, IGFBP7, USF2, HNF4G, PCLO, SEPTIN6, LILRA1, TENM2, ARFRP1, PDE7B, OLFML3, MAP2K3, SRSF11, CITED2, PAX2, ITPRID1,
ACP5, LAPTM4B, CITED4, GTF2IRD2B, LILRA4, GCH1, TCN2, ZDHHC14, PHYHD1, MGA, PSEN1, PLEKHO1, QPCT, PITPNM1, GPR18, HYI, ACP2, PRKAG2, TMEM102, ITGB1, SERPING1, SLC4A3, METRNL, P3H1, PMS2,
EFEMP1, FRY, MGRN1, GDF15, ARHGEF39, SNCAIP, EPCAM, BORCS6, SYNGR1, PICALM, EFNB2, BSDC1, DMKN, LFNG, MBP, SGIP1, CD209, HOXB5, NRCAM, MARCKS, CD7, ODAD3, CYB5A, ARHGEF18, EHD2,
RNF130, ALDH1L1, KIF1A, NECTIN2, KRT19, CYP3A5, CYP3A43, TBXAS1, CC2D1A, LYNX1, RIBC1, AREG, FMNL2, ATP2A1, ST7L, FMO3, PLTP, EGFLAM, CSGALNACT1, IRX1, KRABD5, LUZP1, ADRA2C, TM4SF1, SYT14,
C1S, TAX1BP3, CD276, LAMB1, PML, GPR137B, LOX, BASP1, ZNF365, CTSL, ALDH1A3, UBE2Z, PDZRN4, KLHL34, RIBC2, HSPB3, PGAM2, GRAMD2B, AEBP1, SCARA3, LILRA3, RASA4, ADPGK, USP5, COL18A1,
AP4M1, ATOSB, PLD4, CTSV, CAB39L, GPR132, RASGEF1B, LARP6, SEL1L, CILP, ABCC2, CYTH4, MUC13, FES, ETV2, RCAN2, COL6A1, CEMIP2, CKB, HCAR2, DCN, TUBB6, LAMB3, LILRA6, CACNA1A,
HCAR3, SLC8A1, MAPK15, UBL4A, DCBLD1, TMEM132A, RFTN2, PTGR1, SEMA7A, ZNF853, PFKL, FAM20A, HLX, MAN1C1, MFN2, GABRP, GTF2IRD2, BTK, PIK3CG, TMBIM1, PMEPA1, PKP3, TTYH2, GABARAPL3, PSAP,
GALM, NUPR1, GLOD5, MIA, CPXM1
